# Jervell-Lange Nielsen syndrome

Organism: Danio rerio
Source: Alliance of Genome Resources disease annotations
Evidence codes: IEA electronic annotation

A form of long QT syndrome that is associated with congenital deafness. It is characterized by abnormal cardioelectrophysiology involving the VOLTAGE-GATED POTASSIUM CHANNEL. It results from mutation of KCNQ1 gene (Subtype 1 or JLN1) or the KCNE1 gene (Subtype 2 or JLN2).

Associated genes (2):
- kcnq1.1 (potassium voltage-gated channel subfamily Q member 1, tandem duplicate 1): implicated via orthology, IEA based on KCNQ1 (Hsa), Kcnq1 (Mmu)
- kcnq1.2 (potassium voltage-gated channel, KQT-like subfamily, member 1.2): implicated via orthology, IEA based on KCNQ1 (Hsa), Kcnq1 (Mmu), kqt-3 (Cel)

Identifier: DOID:2842
Synonyms: cardio-auditory-syncope syndrome; Cardioauditory Syndrome of Jervell and Lange Nielsen; Deafness, Congenital, and Functional Heart Disease; Jervell and Lange Nielsen Syndrome; Jervell and Lange-Nielson syndrome; Prolonged QT Interval in EKG and Sudden Death
Parent terms: is a long QT syndrome
